Organism: Nakaseomyces glabratus CBS 138
Source: Gene Ontology annotations
Aspect: biological process
Evidence codes: IEA electronic annotation

Genes annotated directly (2):
- CAGL0E00649g: acts upstream of or within, IEA
- HOG1 (mitogen-activated protein kinase HOG1): acts upstream of or within, IEA

GO term: regulation of aerobic respiration
Any process that modulates the frequency, rate or extent of aerobic respiration.
Identifier: GO:1903715
Parent terms: is a regulation of cellular respiration
Regulates: regulates aerobic respiration
